Organism: Rattus norvegicus
Source: Gene Ontology annotations
Aspect: molecular function
Evidence codes: IEA electronic annotation; ISO sequence orthology; ISS sequence or structural similarity

Genes annotated directly (1):
- Nat8: enables, IEA; ISS; ISO

GO term: L-cysteine-S-conjugate N-acetyltransferase activity
Catalysis of the reaction: S-substituted L-cysteine + acetyl-CoA = S-substituted N-acetyl-L-cysteine + CoA + H+.
Identifier: GO:0047198
Synonyms: cysteine-S-conjugate N-acetyltransferase activity
Parent terms: is a L-amino-acid N-acetyltransferase activity
